Organism: Rattus norvegicus
Source: miEAA, GO Annotations indirect mature

microRNAs (6):
rno-miR-34a-5p rno-miR-16-5p rno-miR-15b-5p rno-miR-141-3p rno-miR-1-3p rno-miR-133a-5p

microRNA set: negative regulation of motor neuron apoptotic process (GO:2000672)
